# NONHSAG025977

Organism: Homo sapiens
Source: miEAA, NPInter mature

microRNAs (4):
- hsa-miR-493-5p
- hsa-miR-300
- hsa-miR-381-3p
- hsa-miR-340-5p
